# learning or memory

Organism: Macaca mulatta
Source: Gene Ontology annotations
Aspect: biological process
Evidence codes: IEA electronic annotation; ISS sequence or structural similarity

The acquisition and processing of information and/or the storage and retrieval of this information over time.

Genes annotated directly (2):
- BGLAP (bone gamma-carboxyglutamate protein): involved in, ISS
- EGFR (epidermal growth factor receptor): involved in, ISS

Genes annotated directly: involved in, IEA (16):
- CLN3 (CLN3 lysosomal/endosomal transmembrane protein, battenin)
- AGER (advanced glycosylation end-product specific receptor)
- B2M (beta-2-microglobulin)
- GRIN2B (glutamate ionotropic receptor NMDA type subunit 2B)
- CHRNA7 (cholinergic receptor nicotinic alpha 7 subunit)
- PRNP (prion protein)
- GRIN2A (glutamate ionotropic receptor NMDA type subunit 2A)
- APP (amyloid beta precursor protein)
- PSEN1 (presenilin 1)
- GATM (glycine amidinotransferase)
- CCL11 (C-C motif chemokine ligand 11)
- GPRASP3 (G protein-coupled receptor associated sorting protein family member 3)
- S100B (S100 calcium binding protein B)
- MME (membrane metalloendopeptidase)
- EP300 (E1A binding protein p300)
- EPHB2 (EPH receptor B2)

Further genes annotated to more specific terms (69):
- A0A5F8A6M6
- ADCY3 (adenylate cyclase 3)
- APOE (apolipoprotein E)
- ATAD1 (ATPase family AAA domain containing 1)
- ATXN1 (ataxin 1)
- ATXN1L (ataxin 1 like)
- BLOC1S6 (biogenesis of lysosomal organelles complex 1 subunit 6)
- BRSK1 (BR serine/threonine kinase 1)
- CALB1 (calbindin 1)
- CAMK2N1 (calcium/calmodulin dependent protein kinase II inhibitor 1)
- CAMK4 (calcium/calmodulin dependent protein kinase IV)
- CHRD (chordin)
- CHRNB2 (cholinergic receptor nicotinic beta 2 subunit)
- CIC (capicua transcriptional repressor)
- CLSTN2 (calsyntenin 2)
- CNTNAP2 (contactin associated protein 2)
- CPEB3 (cytoplasmic polyadenylation element binding protein 3)
- CUX2 (cut like homeobox 2)
- DEAF1 (DEAF1 transcription factor)
- DRD1 (dopamine receptor D1)
- DRD2 (dopamine receptor D2)
- EGR1 (early growth response 1)
- EIF4EBP2 (eukaryotic translation initiation factor 4E binding protein 2)
- EN1 (engrailed homeobox 1)
- FOXB1 (forkhead box B1)
- FOXO6 (forkhead box O6)
- GHSR (growth hormone secretagogue receptor)
- GPR88 (G protein-coupled receptor 88)
- HTT (huntingtin)
- JPH3 (junctophilin 3)
- LDLR (low density lipoprotein receptor)
- LGMN (legumain)
- LRRN4 (leucine rich repeat neuronal 4)
- MAP1A (microtubule associated protein 1A)
- MAPK8IP2 (mitogen-activated protein kinase 8 interacting protein 2)
- MDK (midkine)
- MECP2 (methyl-CpG binding protein 2)
- NDST1 (N-deacetylase and N-sulfotransferase 1)
- NETO1 (neuropilin and tolloid like 1)
- NEUROG1 (neurogenin 1)
- NFATC4 (nuclear factor of activated T cells 4)
- NLGN3 (neuroligin 3)
- NLGN4X (neuroligin 4 X-linked)
- NOG (noggin)
- NPAS4 (neuronal PAS domain protein 4)
- NRXN1 (neurexin 1)
- NRXN2 (neurexin 2)
- NRXN3 (neurexin 3)
- NTRK2 (neurotrophic receptor tyrosine kinase 2)
- PLCB1 (phospholipase C beta 1)
- PLK2 (polo like kinase 2)
- PTN (pleiotrophin)
- RAPGEF3 (Rap guanine nucleotide exchange factor 3)
- RELN (reelin)
- RGS14 (regulator of G protein signaling 14)
- SHANK1 (SH3 and multiple ankyrin repeat domains 1)
- SHANK2 (SH3 and multiple ankyrin repeat domains 2)
- SHANK3 (SH3 and multiple ankyrin repeat domains 3)
- SHISA7 (shisa family member 7)
- SLC1A1 (solute carrier family 1 member 1)
- SLC8A2 (solute carrier family 8 member A2)
- SLC8A3 (solute carrier family 8 member A3)
- STRA6 (signaling receptor and transporter of retinol STRA6)
- SYNJ1 (synaptojanin 1)
- SYT11 (synaptotagmin 11)
- TAFA2 (TAFA chemokine like family member 2)
- TIFAB (TIFA inhibitor)
- TUBA4A (tubulin alpha 4a)
- YTHDF1 (YTH N6-methyladenosine RNA binding protein F1)

Identifier: GO:0007611
Parent terms: is a behavior; is a cognition
Child terms with annotated genes: learning (48); memory (44); learned vocalization behavior or vocal learning (7)
